Set: COL4A3BP
Species: Homo sapiens
Database: Harmonizome dataset KEA Substrates of Kinases
Description: collagen, type IV, alpha 3 (Goodpasture antigen) binding protein. This gene encodes a kinase that specifically phosphorylates the N-terminal region of the non-collagenous domain of the alpha 3 chain of type IV collagen, known as the Goodpasture antigen. Goodpasture disease is the result of an autoimmune response directed at this antigen. One isoform of this protein is also involved in ceramide intracellular transport. Three transcript variants encoding different isoforms have been found for this gene. [provided by RefSeq, Jul 2008] (NCBI Entrez Gene Database, 10087)
Link: http://www.ncbi.nlm.nih.gov/gene/10087
Set type: kinase
Association: substrate-kinase associations from low-throughput or high-throughput phosphoproteomics data
Measurement: association by data aggregation

Genes (1):
COL4A3
